# HOMEZ (homeobox and leucine zipper encoding)

Organism: Homo sapiens
Source: ChEA3 tissue library, skin
Content: genes co-expressed with the factor in samples of this tissue

Co-expressed genes (300):
LPAR5, GPR87, VAMP8, RIPK4, PRSS16, ANXA8, IFNLR1, CYP2J2, GJB5, SLC31A2, MGST2, CKMT1B, FXYD3, CKMT1A, IL20RB, ZFP57, AP1M2, UGT1A6, TMEM40, F11R, DQX1, PIP4K2C, BLNK, IRF6, ADRB2,
VGLL1, CXCL16, STON2, SLC2A9, TUBBP5, SLC50A1, PPP1R14C, S100A14, B3GNT3, CDA, RAET1L, MOB3B, TSTD1, PLEK2, GAST, TSPAN1, HNRNPA1P33, OCIAD2, OR7E62P, HES2, DHRS1, TMEM265, BCL7A, SERPINB5, WNT7A,
TUBA4A, CHRNB1, TUFT1, SOX15, HLA-DOB, PAQR7, IL18, FAM25C, PGLYRP4, CARD17P, MRGPRX3, SAA2, C1orf74, CDC50B, LIPG, ORMDL2, HOXA1, ST6GALNAC2, SAA2-SAA4, CYB5R1, KDF1, PROM2, XG, ANXA8L1, RAET1G,
OVOL2, AFAP1L2, IQANK1, PSTPIP2, S100A10, RP11-296A16.1, NUP62CL, TNFRSF10A, GM2A, GRHL2, C1orf210, CNKSR1, KRTCAP3, SAA4, HOXC13, RAB3D, LYLDT1, STK24, MISP, RP4-539M6.19, SLC49A4, PRRG4, AC006116.20, DSCAM, IL1RN,
CDH3, ZBED2, CORO2A, TUBAL3, MPZL2, AL590763.16, C1orf116, ARHGEF35, TACSTD2, DAPP1, MST1R, ARL4D, CCND2, TMEM139, CD9, FGF11, HSF2BP, S1PR5, BLCAP, ATP5MG, KRT222, FGFBP1, SLC38A5, MAL2, ENTPD3,
UPK2, SLAMF9, CA2, SMIM22, PRRG2, ELL3, XDH, ANAPC16, STAMBP, OR7E91P, RAB25, KIAA0040, SDR42E1, RLN1, RTKN, TRIM16, SIRPB2, COXFA4L3, PEX11B, ANKEF1, ESRP1, PDZK1IP1, GNA15, COL4A6, RAB4A,
ABRACL, CNGA1, RAB6A, TRAF3IP2, RHBDL2, SFN, IFI27, CSTA, SORD, OARD1, LIMK2, AJUBA, CDKN2B, RAB38, OAS1, ARTN, PROSER2, UGT1A3, MAOA, ADGRF4, KRT10-AS1, LPAR3, PRR15L, LRRC1, SLC44A3,
KRT5, FOXQ1, S100A12, KCTD1, CLDN1, ADIPOR1, CHMP4C, CCR3, SERPINB13, NDUFC2-KCTD14, KLF5, PHACTR3, CYP27B1, SLC22A5, ERMP1, RASSF9, BIK, CMIP, IGFL1, HMOX2, VPS4B, AC096579.13, SAA1, NTF4, XK,
PRDX5, RFX6, ESRP2, RAB10, CDS1, CDIP1, BNC1, CARD10, EFNA1, CDCP1, HSD17B8, OTX1, FUT1, DGKA, RAD51AP2, WNT10A, GKN1, TNK1, RP1-186E20.1, UQCR10, CNOT6, AMBN, RABGGTA, TRIML1, STARD5,
SPINT2, PDLIM1, CAMP, NDFIP2, BAK1, CMAS, SYCE3, ROMO1, APEX2, S100A11, UGT1A10, TP63, ANXA3, VWA5A, FLRT3, FERMT1, SPRR2C, CLDN16, SORD2P, PADI3, CDH1, SP6, P2RY2, RAMAC, CD1D,
SLC6A11, YTHDF1, UGT1A8, PLEKHF2, BTG4, BTBD10, JAG1, MYBPHL, TMPRSS4, SLC39A2, TFAP2A, GSTP1, TIMM8B, LRP11, CNOT11, TMBIM1, EFNB1, GRAMD2A, IL1A, GRIP1, PERP, GALNT3, GREP1, PNPLA4, GJB3,
DUSP14, SERPINB7, GJB4, ISOC1, PARD6G, TMOD3, TMEM253, LDLRAD3, UGT2B10, CERS3, ABI1, FZD6, RAB40B, MYO6, RHOD, TPD52, VNN3P, TRIT1, MKRN1, SLPI, LNX2, PI3, PRICKLE4, SOX7, LIPH
